Tozasertib
Homo sapiens, DSigDB

Evidence: kinase inhibitor profiling, RBC panel

Targets (9):
- ABL1 (ABL proto-oncogene 1, non-receptor tyrosine kinase): 13.76% of control activity at 0.5uM
- ABL2 (ABL proto-oncogene 2, non-receptor tyrosine kinase): 5.75% of control activity at 0.5uM
- AURKA (aurora kinase A): 5.19% of control activity at 0.5uM
- AURKB (aurora kinase B): 4.89% of control activity at 0.5uM
- FLT3 (fms related receptor tyrosine kinase 3): 6.67% of control activity at 0.5uM
- LCK (LCK proto-oncogene, Src family tyrosine kinase): 12.26% of control activity at 0.5uM
- NTRK1 (neurotrophic receptor tyrosine kinase 1): 6.52% of control activity at 0.5uM
- NTRK3 (neurotrophic receptor tyrosine kinase 3): 6.04% of control activity at 0.5uM
- RET (ret proto-oncogene): 3.91% of control activity at 0.5uM
